Sox9 (SRY (sex determining region Y)-box 9)
Mus musculus, UniBind robust binding sites

Method: ChIP-seq peaks with a well-placed motif match, within 1000 bases of a transcription start site; from most of the collection's experiments

Genes with a site, most supported first (756):
Col9a1, Gm37737, Gm28411, Ctla4, Gm11587, Gm29068, Ptma, ENSMUSG00000080878, Vangl2, Enah, Lama4, Mical1, Ccar1, ENSMUSG00000049427, 4930412M03Rik, Gas7, Gm15893, Fzd2, Sphk1, Gm16267, 5830428M24Rik, Rhoj, Gm47943, Mir153, Gm47586,
Zfp748, 9430065F17Rik, Rhobtb3, Map1b, Cmtm5, Nynrin, ENSMUSG00000115637, Diaph3, 9330188P03Rik, ENSMUSG00000097903, Prickle1, Gm4544, Nfe2, Fgd4, Hspa13, T2, Smoc2, ENSMUSG00000117431, Psma8, Zfp24, Gm19500, Grk5, 4930447M23Rik, Ak1, ENSMUSG00000085987,
Cobll1, ENSMUSG00000086881, Gm13616, A930018P22Rik, ENSMUSG00000099470, Fgf7, F830045P16Rik, Col9a3, Ppdpf, Ralyl, ENSMUSG00000102215, Gpsm2, Gm42928, Gm42929, Gm567, Plekhf2, Leprot, ENSMUSG00000094359, Espn, Wdr46-ps, Limch1, Gm43333, ENSMUSG00000097877, Mtf2, Cdk2ap1,
Gm42992, ENSMUSG00000106913, Tnrc18, ENSMUSG00000107724, Cep41, Creb3l2, Gm44202, Rtkn, ENSMUSG00000045095, ENSMUSG00000100219, Gm4651, Sox5, Mia, Gm21983, Myh14, Olfml1, Sorbs2, Tma16, Wwp2, Agt, ENSMUSG00000111726, Phldb1, Adpgk, Tle3, ENSMUSG00000074256,
Mapk6, 4933433G15Rik, Hmgcll1, Gm26903, ENSMUSG00000094179, ENSMUSG00000094263, Snhg5, B430319G15Rik, Gm20661, Gm7628, Yipf6, Vwa3b, Ccdc150, ENSMUSG00000093956, Gm37447, Cdh19, Clasp1, Chi3l1, Kcnk2, Snrpd3, Gucd1, Gm48276, Sparc, Ctc1, Rab34,
ENSMUSG00000096205, ENSMUSG00000086283, Kcnj16, ENSMUSG00000085501, Gm25917, Gm19990, 9430078K24Rik, ENSMUSG00000112598, Nedd9, Gm26877, ENSMUSG00000098962, Gm29540, Gm22661, ENSMUSG00000092116, Gm35215, ENSMUSG00000115548, Grhl2, Zc3h7b, I730030J21Rik, Ubn1, Arvcf, Ap2m1, Opa1, Nrip1, Gm49761,
Paqr4, Bricd5, Cyp4f17, Snord52, Tubb5, H2-T24, Synpo, 4930445N18Rik, Chrm1, 9830166K06Rik, Celf2, Il1rn, ENSMUSG00000084908, Baz2b, ENSMUSG00000086603, ENSMUSG00000074981, Gabpb1, ENSMUSG00000098024, ENSMUSG00000001768, Polr3k, Gm37968, Gm5277, Bcl9, Gm22341, Ntng1,
Cnn3, Papss1, Ints12, Gstcd, Gm33651, Gm43616, Ccn1, Zfp462, Rgs3, Saxo1, ENSMUSG00000085108, Col9a2, Rcc2, Gm9768, Slc4a2, Gm40304, Tlr1, Gtf2i, Gm43195, Tbcb, Polr2i, Fxyd3, Rgma, Rab30, ENSMUSG00000074024,
Sox6, ENSMUSG00000108650, Fbxl19, Smim19, Slc20a2, Gm45237, Zfp868, Gm39234, S1pr2, Dixdc1, Islr, Gm7265, Gm36957, D730003K21Rik, ENSMUSG00000110730, Nbdy, Mrpl30, Mitd1, Cnot11, Myo1b, Rftn2, ENSMUSG00000097649, Klf7, ENSMUSG00000094655, Xrcc5,
Gm29358, Dnpep, Mrpl44, Gin1, Ppip5k2, Phlpp1, Gm20753, ENSMUSG00000101179, Optc, Kif21b, Gm15850, ENSMUSG00000097113, Pla2g4a, Edem3, 2810414N06Rik, Gm9530, Acbd6, Brinp2, Mpzl1, Atf6, ENSMUSG00000053925, Alyref2, ENSMUSG00000094668, Cep170, Sdccag8,
Zbtb18, Gm26801, Gm34882, ENSMUSG00000102915, Gm15867, ENSMUSG00000099208, Plekhg1, Cd164, ENSMUSG00000112212, Rps19-ps10, Nepn, Gm20597, Msl3l2, Ranbp2, Rpl27a-ps1, 1110002J07Rik, Gm26576, Arid5b, ENSMUSG00000112623, Plpp2, Tcf3, Slc39a3, Gm16155, Cradd, Gm34574,
Gm25342, Ppfia2, ENSMUSG00000093762, Mdm2, Saxo6, Cnpy2, Gm11947, Sec14l2, Meis1, Sertad2, Gm12148, Pwwp2a, Gfpt2, Hnrnpab, ENSMUSG00000086933, Gm12258, Cops3, Zswim7, Snord118, Gm12306, Eif4a1, Spag7, Gm12320, Gm12324, Prpf8,
Znhit3, ENSMUSG00000095969, Coil, Wfikkn2, Cbx1, Top2a, Mir7116, Wnk4, Rpl27, Arf2, Dcaf7, Map3k3, Kpna2, BC006965, Cpsf4l, Cdc42ep4, ENSMUSG00000043993, Fasn, Kif3c, Cenpo, Ptrhd1, Ttc32, Snx13, Gm48518, ENSMUSG00000096214,
Pnn, Wdr89, Acot1, Ylpm1, Vash1, Sel1l, Dglucy, Lgmn, Otub2, Esyt2, Gm48079, Itgb8, H4c12, H2bc7, H2ac7, ENSMUSG00000105924, Nrsn1, ENSMUSG00000113935, Gm47157, ENSMUSG00000100760, ENSMUSG00000114828, Fgfr4, Gm48302, Gm31219, Cetn3,
ENSMUSG00000097793, Gm4814, Erbin, Ppwd1, Cenpk, Mrps30, ENSMUSG00000097411, Hmgcs1, Acox2, Gm15913, Nid2, Rtraf, Gm26660, Pde12, ENSMUSG00000096052, Mir7672, Wnt5a, 9230112D13Rik, Gm49124, Gm15601, Osgep, Apex1, Zfp219, Gm49086, ENSMUSG00000096030,
ENSMUSG00000115422, Pcdh9, ENSMUSG00000115821, Gm49179, Rap2a, Farp1, Selenop, Gm16136, Gm49097, Oxr1, ENSMUSG00000115761, Enpp2, Gm49257, Tbc1d31, ENSMUSG00000115752, Rhpn1, Ankrd54, Rpl3, ENSMUSG00000105167, Arhgap8, ENSMUSG00000090500, Slc4a8, Krt87, Tfap4, Ubald1,
Prm1, Ccdc116, Ydjc, Tra2b, Etv5, Rtp4, Hes1, Bdh1, Gm15743, Cd96, Bbx, Tfg, Tomm70a, Gm21816, Ltn1, Tiam1, 1700029J03Rik, B3galt5, Tulp4, Pgp, Glo1, Zfp870, Rab11b, ENSMUSG00000090952, H2-Ab1,
1110038B12Rik, Gm25744, Tnfrsf21, Mrps10, Kcnh8, Gm27217, Dpp9, Kdm4b, Tgif1, Gm9320, ENSMUSG00000117187, Srsf7, Ttc39d, Rpl21-ps7, ENSMUSG00000100345, Epc1, Osbpl1a, Gm49970, Gm53018, Pcdhgc4, Tcerg1, Ppp2r2b, ENSMUSG00000086600, Cep120, Sh3tc2,
Gm50352, Nedd4l, Slc66a2, Mrpl11, Brms1, Rtn3, Tmem132a, Trpm3, Cdc37l1, Rcl1, Fra10ac1, Zdhhc16, Exosc1, Morn4, Gm50334, Oga, Gbf1, Wbp1l, AA387883, Ablim1, Gfra1, Dph7, Traf2, Surf2, Surf1,
Coq4, Trub2, Gm13442, Mir3154, Mir199b, Slc25a25, Slc2a8, Cntrl, ENSMUSG00000105046, Prpf40a, Gm13613, Fnbp4, Psmc3, Gm13778, Ckap5, Cry2, Cat, Caprin1, Knl1, Trpm7, Gm14009, Nop56, Mavs, Rbbp9, Gm14133,
Chd6, Gm45447, Ctsa, Neurl2, Adnp, Nfatc2, Rps21, Mir3091, Pkia, Gm32496, Gm38335, Naaladl2, Gm38197, Gm37123, Actl6a, Gm5148, 1700007F19Rik, ENSMUSG00000104586, P2ry12, Hdgf, Scamp3, Efna1, C2cd4d, Golph3l, Gm42671,
Ensa, H2ac18, Gm20634, ENSMUSG00000105610, Gm42938, Cttnbp2nl, Rbm15, Atxn7l2, Tmem167b, Vav3, ENSMUSG00000104607, Mir760, Gm42974, ENSMUSG00000104888, Gm43652, Bdh2, Cisd2, Adh5, ENSMUSG00000064960, ENSMUSG00000097183, Gm26468, 2210414B05Rik, Fsbp, ENSMUSG00000087049, ENSMUSG00000084611,
Nol6, Zfp37, Gm11228, Frem1, ENSMUSG00000081096, Pde4b, Cyb5rl, Mrpl37, Ndc1, Gm12829, Stil, Or13p4, Ybx1, Gm37817, Gm8439, ENSMUSG00000084757, AU040320, Ncdn, Khdrbs1, ENSMUSG00000077323, Gm28872, Arid1a, Pdik1l, Zfp46, Ddost,
2510039O18Rik, Tardbp, ENSMUSG00000082140, Camta1, Cfap69, ENSMUSG00000106269, Mapre3, Mpv17, Gm42551, Cd38, Kcnip4, 9130230L23Rik, Guf1, ENSMUSG00000107291, Atp10d, Dcun1d4, Scfd2, Ppat, Paics, Csn3, U90926, Mrpl1, ENSMUSG00000089809, 5430416N02Rik, ENSMUSG00000098711,
ENSMUSG00000098793, Gm42690, Dipk1a, Gm9754, AI480526, Denr, Kctd7, Mir7228, Tmem270, Hip1, Ephb4, Zfp113, Zfp157, A430033K04Rik, Gm43557, Wipi2, Gm42788, Hsph1, Casd1, Foxp2, Lsm8, ENSMUSG00000106874, Wasl, Tspan33, ENSMUSG00000086542,
Chchd3, Ephb6, Ezh2, Gm6559, Hoxa9, ENSMUSG00000086946, Nt5c3, Usp39, Loxl3, Dok1, Paip2b, Gm43997, Zfand4, Gm44103, Zfp637, Cdca3, Usp5, Gm44190, BC064078, Gabarapl1, ENSMUSG00000097675, Etv6, Fam234b, Cnot3, ENSMUSG00000085039,
Leng1, Gm15929, Isoc2b, Gm45069, Zfp128, Six5, ENSMUSG00000089636, Zfp61, Timm50, Psmd8, Capns1, Gm26810, Gramd1a, Gm10640, Zfp536, Gm15545, Prmt1, Nosip, Prrg2, Magel2, Ttc23, ENSMUSG00000108427, AU020206, Abhd2, ENSMUSG00000108387,
Gm10610, Gm39043, Prss23, Crebzf, Fchsd2, Tmem41b, ENSMUSG00000110207, Bmal1, Slc68a2, Cdr2, ENSMUSG00000084230, Nfatc2ip, Zfp668, Zfp646, Tacc2, Zfp358, Abhd13, Lig4, Irs2, Xkr5, Mrps31, Gm45453, Rnf122, Stox2, Asb5,
ENSMUSG00000109697, Scrg1, Apela, Gm45886, Lpar2, Slc25a42, Nr3c2, Mmaa, ENSMUSG00000097174, Gipc1, ENSMUSG00000086067, Rtbdn, Get3, Gm45427, Nudt21, Ogfod1, ENSMUSG00000109997, Cdh3, Zfp821, Rfwd3, Banp, Gm27011, Ankrd11, Nup133, Gm45890,
Gm45746, Alkbh8, Slc36a4, Zfp560, ENSMUSG00000110910, Gm48796, ENSMUSG00000066771, Gramd1b, ENSMUSG00000097205, ENSMUSG00000111511, ENSMUSG00000095738, Gm47110, Tmod2, Lca5, 4933400C23Rik, Pik3cb, Manf, ENSMUSG00000090207, Gm52983, Cnot10, Trak1, Pim2, Pqbp1, Timm17b, Ftsj1,
Ddx3x, Gpr34, Zfp300, Rab33a, Pin4, Chm
